Organism: Mus musculus
Source: Gene Ontology annotations
Aspect: biological process
Evidence codes: IDA direct assay; IMP mutant phenotype; ISS sequence or structural similarity

Genes annotated directly (3):
- Rad51c (RAD51 paralog C): acts upstream of or within, IMP PMID:17312021
- Stag3 (STAG3 cohesin complex component): acts upstream of or within, ISS PMID:10698974
- Sycp3 (synaptonemal complex protein 3): involved in, IDA PMID:15870106

GO term: female meiosis sister chromatid cohesion
The joining of the sister chromatids of a replicated chromosome along the entire length of the chromosome that occurs during meiosis in a female.
Identifier: GO:0007066
Parent terms: is a meiotic sister chromatid cohesion
